Organism: Homo sapiens
Source: DIANA-TarBase v9 (part 2 of 2)

Targets supported by HITS-CLIP, continued:
NBDY NBEA NBEAL1 NBR1 NCAM1 NCAM2 NCBP1 NCBP2 NCBP3 NCK1 NCK2 NCKIPSD NCLN NCOA1 NCOA2 NCOA3 NCOA4 NCOA6 NCOR1 NCOR2 NCS1 NDC1 NDFIP1 NDRG4 NDST1
NDUFA13 NDUFAF3 NDUFB10 NDUFB4 NDUFB9 NDUFV1 NDUFV2 NECAB1 NECAB3 NECAP1 NECAP2 NECTIN1 NECTIN3 NEDD4 NEDD9 NEFM NEGR1 NEK10 NEK7 NEMF NEO1 NETO1 NETO2 NEU1 NEXMIF
NFASC NFAT5 NFATC3 NFE2L1 NFE2L2 NFIA NFIC NFIX NFYC NGEF NHEJ1 NHLH2 NHS NHSL2 NIBAN2 NICN1 NID1 NIF3L1 NIFK NIN NIPA1 NIPAL3 NIPBL NIPSNAP3A NISCH
NKD1 NKD2 NKRF NKTR NLGN1 NLGN2 NLGN3 NLGN4X NLGN4Y NLK NLRP1 NME1-NME2 NME2 NME5 NMT2 NNAT NNT NOAZFP NOC2L NOCT NOL4L NOLC1 NOMO2 NONO NOP10
NOP9 NOS1AP NOSIP NOTCH2 NOTCH3 NOTCH4 NOVA1 NOVA2 NPAT NPC1 NPC2 NPTX1 NPY NR1D1 NR1D2 NR2C2 NR3C1 NR3C2 NR4A2 NR4A3 NRBF2 NRBP1 NRCAM NRDC NREP
NRIP2 NRP1 NRP2 NRROS NRXN1 NRXN2 NRXN3 NSA2 NSD2 NSD3 NSF NSG1 NSG2 NSMF NSUN2 NSUN3 NT5DC2 NTM NTN4 NTRK2 NTRK3 NTSR2 NUAK1 NUB1 NUCB1
NUCB2 NUDC NUDCD3 NUDT11 NUDT12 NUDT15 NUDT21 NUDT3 NUDT4 NUDT5 NUDT9 NUFIP2 NUMA1 NUMB NUMBL NUP133 NUP153 NUP155 NUP160 NUP188 NUP214 NUP62 NUP88 NUP93 NUP98
NUS1 NUSAP1 NUTF2 NWD2 NXPH3 NYAP2 NYNRIN OAT OAZ2 OBI1 OCRL ODC1 ODR4 OGDH OGFOD2 OGT OLFM1 OLFM2 OLFM3 OLFML2B OPA1 OPRM1 OR2L2 ORMDL3 OS9
OSBP OSBP2 OSBPL1A OSBPL6 OSER1 OSTF1 OSTM1 OTUD5 OTUD6B P4HA1 P4HA2 P4HTM PA2G4 PABPC1 PABPC3 PABPC4 PACS1 PACSIN1 PADI2 PAFAH1B1 PAIP2B PAK1 PAK3 PAK5 PAK6
PALLD PALM PALM2AKAP2 PALS2 PAM PANK2 PANK4 PANX1 PAPOLA PAQR3 PAQR6 PARD3 PARD6A PARG PARK7 PARM1 PARP3 PARP8 PATJ PAXIP1 PBRM1 PBX1 PBX3 PC PCBD1
PCBP2 PCDH17 PCDH18 PCDH19 PCDH20 PCDH7 PCDH9 PCDHAC2 PCDHB13 PCDHB6 PCDHGA1 PCDHGA10 PCDHGA11 PCDHGA12 PCDHGA2 PCDHGA3 PCDHGA4 PCDHGA5 PCDHGA6 PCDHGA7 PCDHGA8 PCDHGA9 PCDHGB1 PCDHGB2 PCDHGB3
PCDHGB4 PCDHGB5 PCDHGB6 PCDHGB7 PCDHGC3 PCDHGC4 PCDHGC5 PCGF2 PCID2 PCIF1 PCLO PCM1 PCMT1 PCMTD1 PCNP PCNT PCNX1 PCNX3 PCSK1 PCYOX1 PDCD11 PDCD4 PDCD6IP PDE12 PDE1A
PDE1B PDE2A PDE4A PDE4D PDE4DIP PDE5A PDE7B PDE8A PDE8B PDGFA PDGFD PDGFRA PDGFRB PDIA3 PDK1 PDK3 PDPK1 PDPR PDS5B PDXP PDZD2 PDZD4 PDZD8 PDZRN3 PEA15
PEAK1 PEBP1 PEDS1 PEDS1-UBE2V1 PEF1 PEG10 PELI3 PELO PELP1 PEMT PEPD PER2 PEX13 PEX14 PEX16 PEX19 PEX26 PEX39 PEX5 PEX5L PFKFB3 PFKL PFKM PFKP PGAM4
PGAM5 PGAP1 PGBD5 PGD PGGT1B PGK1 PGLS PGM1 PGM2L1 PGP PGRMC2 PHACTR2 PHAX PHC2 PHC3 PHF12 PHF13 PHF2 PHF20L1 PHF21A PHF6 PHIP PHKG1 PHLDA1 PHLDA3
PHLDB1 PHLPP1 PHYHIP PHYHIPL PI15 PI4KA PI4KB PIANP PIAS1 PIAS2 PIBF1 PICALM PIEZO1 PIGO PIGQ PIGT PIGU PIH1D1 PIK3C2B PIK3C3 PIK3CB PIK3R1 PIK3R4 PIM1 PIN1
PINK1 PIP4K2A PIP4K2B PIP5K1C PITPNB PITPNM3 PJA1 PKD1 PKD2 PKM PKP2 PKP4 PLA2G15 PLAAT3 PLAGL1 PLAGL2 PLBD2 PLCB1 PLCB4 PLCD1 PLCG1 PLCL1 PLCXD2 PLD3 PLD6
PLEC PLEK PLEKHA1 PLEKHA5 PLEKHA7 PLEKHB1 PLEKHM3 PLEKHO2 PLIN2 PLP1 PLPBP PLPP1 PLPP2 PLS3 PLSCR1 PLXDC2 PLXNA1 PLXNA2 PLXNA3 PLXNA4 PLXNC1 PLXND1 PML PMP22 PMPCB
PMS1 PNISR PNMA2 PNMA8C PNMT PNP PNPLA3 PNPO PODN PODXL2 POGZ POLA1 POLDIP3 POLE3 POLK POLR1A POLR1B POLR1E POLR2B POLR2D POLR2E POLR2F POLR2M POLR3F POMGNT1
POR POU2AF3 POU2F1 POU3F2 POU6F2 PPARD PPAT PPEF1 PPFIA2 PPFIBP1 PPHLN1 PPIG PPIL2 PPIL4 PPL PPM1E PPM1H PPM1K PPM1L PPP1CB PPP1R10 PPP1R11 PPP1R12A PPP1R12B PPP1R16B
PPP1R1B PPP1R21 PPP1R3D PPP1R3F PPP1R8 PPP1R9A PPP2CA PPP2CB PPP2R1B PPP2R2C PPP2R5B PPP2R5D PPP3CB PPP3CC PPP4R1 PPP4R4 PPP6R1 PPP6R2 PPP6R3 PPTC7 PRAG1 PRDM2 PRDM8 PREB PRELID3A
PRELP PREPL PREX1 PREX2 PRICKLE2 PRKAB2 PRKACA PRKACB PRKAG2 PRKAR2B PRKCA PRKCB PRKCD PRKCE PRKCG PRKCI PRKCSH PRKDC PRMT1 PRMT2IP PRMT7 PRNP PRP4K PRPF19 PRPF38B
PRPF8 PRPS2 PRR12 PRR14L PRR7 PRRC1 PRRC2B PRRG1 PRRT1 PRRT2 PRRX1 PRUNE2 PRXL2A PSD3 PSD4 PSEN1 PSEN2 PSMA5 PSMA6 PSMA7 PSMB1 PSMB10 PSMB2 PSMB3 PSMB4
PSMB6 PSMB8 PSMC2 PSMC4 PSMD1 PSMD11 PSMD12 PSMD3 PSMD4 PSMD6 PSME4 PSMG2 PSPH PTAFR PTBP1 PTBP2 PTBP3 PTCD3 PTDSS1 PTDSS2 PTGR3 PTH1R PTK2B PTK7 PTN
PTP4A1 PTP4A2 PTPN1 PTPN11 PTPN13 PTPN18 PTPN21 PTPN3 PTPN4 PTPN9 PTPRA PTPRB PTPRD PTPRF PTPRG PTPRK PTPRM PTPRN2 PTPRR PTPRT PTPRU PTPRZ1 PTRHD1 PTX3 PUDP
PUM1 PUM2 PURA PURG PUS7 PUS7L PWWP2A PXK PYCR2 PYGB PYGO1 PYGO2 QDPR QKI QRICH1 QTGAL QTMAN R3HDM1 RAB10 RAB11B RAB11FIP2 RAB11FIP4 RAB12 RAB14 RAB1A
RAB1B RAB21 RAB22A RAB2A RAB2B RAB30 RAB31 RAB32 RAB36 RAB3B RAB3C RAB3GAP1 RAB3GAP2 RAB3IP RAB40B RAB5A RAB5B RAB6A RAB6B RAB6C RAB7A RABEP1 RABGAP1 RABGAP1L RACK1
RAD23B RAD50 RAE1 RAI1 RAI2 RALA RALGAPB RALY RALYL RAN RANBP10 RANBP3 RANBP3L RANGAP1 RAP1GAP RAP1GDS1 RAP2B RAPGEF1 RAPGEF2 RAPGEF3 RAPGEF4 RAPGEF5 RAPGEF6 RAPGEFL1 RAPH1
RARB RARS1 RASA1 RASAL2 RASD1 RASGEF1A RASGEF1C RASGRF1 RASGRF2 RASGRP1 RASL11B RASSF1 RASSF2 RAVER2 RB1CC1 RBAK RBBP4 RBBP6 RBFOX1 RBFOX2 RBM10 RBM15B RBM19 RBM22 RBM23
RBM25 RBM26 RBM27 RBM27-POU4F3 RBM4 RBM41 RBM48 RBM4B RBM5 RBM8A RBMS1 RBSN RC3H2 RCAN2 RCL1 RCOR1 RCOR2 RDH14 REEP2 REEP3 RELCH RELL1 RELN REPIN1 REPS1
REPS2 RERE RET RETREG2 REV1 REXO1 REXO2 RFTN1 RFX3 RFX7 RGL1 RGMB RGPD6 RGS2 RGS4 RGS7 RHBDL1 RHBDL3 RHNO1 RHOA RHOBTB2 RHOBTB3 RHOC RHOQ RHOU
RIC1 RIC3 RIC8B RICTOR RIF1 RILPL2 RIMBP2 RIMS1 RIMS2 RIMS4 RIOK1 RIOX2 RLF RMND1 RMND5A RNF10 RNF103-CHMP3 RNF11 RNF114 RNF123 RNF125 RNF130 RNF14 RNF144A RNF144B
RNF145 RNF149 RNF152 RNF180 RNF181 RNF19A RNF20 RNF213 RNF214 RNF216 RNF40 RNF44 RNF5 RNFT1 RNMT RNPEPL1 RO60 ROBO2 ROCK2 ROGDI RORB RPA3 RPAP2 RPAP3 RPH3A
RPL13 RPL29 RPL35A RPL36A-HNRNPH2 RPL37 RPL5 RPN1 RPP14 RPRD1A RPRD2 RPS10-NUDT3 RPS15 RPS19 RPS19BP1 RPS2 RPS20 RPS3 RPS6KA2 RPS6KA3 RPS6KA5 RPS6KA6 RPS6KB1 RPS6KC1 RRAS2 RRP12
RRP15 RRS1 RSF1 RSKR RTCB RTEL1-TNFRSF6B RTF1 RTKN RTL10 RTL5 RTL8C RTN1 RUFY2 RUNX1T1 RUSC2 RUVBL2 RXRB RYR2 RYR3 S100PBP S1PR5 SACK1D SACM1L SAFB SAFB2
SALL1 SALL2 SAMD12 SAMD4B SAMD8 SAMHD1 SAP130 SAP30 SAP30BP SAR1A SAR1B SARS1 SASH1 SATB1 SAV1 SBDS SBNO1 SC5D SCAF1 SCAF11 SCAF4 SCAF8 SCAI SCAMP2 SCAMP4
SCAMP5 SCAP SCAPER SCARA3 SCARB2 SCD SCG2 SCG3 SCHIP1 SCMH1 SCN1A SCN2A SCN3B SCN8A SCP2 SCPEP1 SCRIB SCRN1 SCRT1 SCYL2 SDAD1 SDCBP SDHC SDSL SEC13
SEC14L1 SEC16A SEC24A SEC24C SEC31A SEC61A2 SEC63 SEL1L SEL1L3 SELENON SELENOW SEMA4C SEMA4F SEMA4G SEMA6A SEMA6D SEMA7A SENP3-EIF4A1 SENP6 SENP7 SEPT5-GP1BB SEPTIN11 SEPTIN3 SEPTIN5 SEPTIN6
SEPTIN7 SEPTIN9 SERPINA1 SERPINB9 SERPINH1 SESN3 SESTD1 SET SETBP1 SETD1B SETD2 SETD5 SETX SEZ6 SEZ6L SEZ6L2 SF3A1 SF3B1 SF3B2 SF3B3 SF3B5 SF3B6 SFR1 SFSWAP SFXN1
SFXN2 SGIP1 SGK1 SGMS1 SGSM1 SGSM2 SGTB SH3BGRL SH3BP4 SH3D19 SH3GL1 SH3GL2 SH3GLB1 SH3KBP1 SHANK2 SHANK3 SHB SHC1 SHC2 SHC3 SHISA4 SHISA5 SHISA6 SHISA7 SHISA9
SHOC2 SHPRH SHROOM1 SHROOM2 SHTN1 SIDT1 SIGLEC16 SIK1 SIK2 SIN3A SIN3B SINHCAF SIPA1L1 SIRAL2 SIRT5 SKA2 SKIC2 SKP2 SLA SLAIN2 SLC10A4 SLC11A1 SLC11A2 SLC12A2 SLC12A5
SLC12A6 SLC12A8 SLC13A5 SLC15A2 SLC16A4 SLC16A6 SLC1A1 SLC1A2 SLC1A3 SLC1A4 SLC22A17 SLC22A23 SLC23A2 SLC24A4 SLC25A11 SLC25A13 SLC25A14 SLC25A25 SLC25A27 SLC25A32 SLC25A4 SLC25A40 SLC25A42 SLC25A44 SLC25A46
SLC25A6 SLC26A5 SLC29A1 SLC2A1 SLC2A3 SLC30A1 SLC30A4 SLC30A5 SLC33A1 SLC35A3 SLC35A5 SLC35B2 SLC35B4 SLC35C1 SLC35D2 SLC35D2-HSD17B3 SLC35E1 SLC35F1 SLC35F3 SLC35F5 SLC35F6 SLC36A1 SLC37A3 SLC38A7 SLC39A11
SLC39A14 SLC39A6 SLC40A1 SLC41A1 SLC44A1 SLC44A2 SLC45A1 SLC45A3 SLC4A10 SLC4A4 SLC4A7 SLC5A3 SLC66A2 SLC6A1 SLC6A11 SLC6A17 SLC6A6 SLC7A14 SLC8A1 SLC9A6 SLC9A7 SLCO1A2 SLCO3A1 SLF2 SLIT1
SLIT3 SLITRK1 SLITRK2 SLITRK3 SLITRK4 SLITRK5 SLK SLTM SLU7 SLX4IP SMAD1 SMAD2 SMAD3 SMAD4 SMAD9 SMAP1 SMARCA1 SMARCA2 SMARCA4 SMARCB1 SMARCC1 SMARCC2 SMARCD1 SMARCE1 SMC1A
SMC2 SMC3 SMC4 SMCHD1 SMCR8 SMG5 SMIM10L2A SMIM14 SMIM19 SMIM48 SMPDL3A SMURF1 SMYD5 SNAP91 SNCB SNCG SND1 SNN SNPH SNRNP200 SNRPB2 SNTB1 SNTB2 SNU13 SNX12
SNX13 SNX14 SNX16 SNX19 SNX2 SNX21 SNX25 SNX27 SNX3 SNX33 SOBP SON SORBS2 SORCS1 SORL1 SORT1 SOS1 SOS2 SOSTDC1 SOX10 SOX11 SOX12 SOX6 SP1 SP3
SPACA9 SPAG9 SPARC SPAST SPATA13 SPATA2 SPATA32 SPC24 SPCS3 SPDL1 SPECC1 SPECC1L SPECC1L-ADORA2A SPEG SPEN SPG7 SPIRE1 SPOCK1 SPOCK2 SPOCK3 SPOP SPPL2A SPRED1 SPRED2 SPRING1
SPRN SPRTN SPRY4 SPRYD4 SPTAN1 SPTB SPTBN1 SPTBN2 SPTBN4 SPTLC2 SPTSSA SPTSSB SRC SRCIN1 SRD5A1 SRD5A3 SREBF1 SREK1 SRGAP2 SRGAP3 SRL SRP68 SRP72 SRP9 SRPK2
SRRM1 SRRM2 SRRM4 SRSF10 SRSF5 SRXN1 SS18 SS18L1 SSBP1 SSBP3 SSR2 SSR3 SSRP1 SST SSX2IP ST13 ST18 ST3GAL6 ST6GALNAC5 ST6GALNAC6-1 ST7 ST8SIA2 ST8SIA3 ST8SIA5 STAB1
STAG1 STAM STAM2 STAMBPL1 STARD4 STARD7 STARD8 STARD9 STAT5B STAU1 STAU2 STC1 STIM1 STIM2 STIP1 STK24 STK25 STK35 STK36 STK38L STMN2 STOM STON1 STON1-GTF2A1L STON2
STRADA STRBP STRN STT3B STUB1 STX11 STX12 STX16 STX16-NPEPL1 STX17 STX1B STX7 STXBP1 STXBP5 STXBP5L SUCLG2 SUDS3 SUGP1 SUGP2 SUGT1 SULT1A4 SULT4A1 SUMO2 SUN1 SUN2
SUOX SUPT5H SUPT6H SUPT7L SUPV3L1 SUSD6 SUZ12 SV2A SV2B SVIL SVOP SYBU SYMPK SYNCRIP SYNE1 SYNE2 SYNGAP1 SYNGR1 SYNGR3 SYNJ1 SYNJ2 SYNM SYNPO SYNRG SYT11
SYT13 SYT17 SYT5 SYT7 SYTL4 TAC1 TACC1 TACR1 TADA2A TADA2B TADA3 TAF1 TAF10 TAF2 TAF3 TAF4B TAF5 TAF5L TAF6 TAFA1 TAFA2 TAGLN3 TALDO1 TANC1 TANC2
TAOK1 TAOK2 TAOK3 TAP1 TAPT1 TARS1 TARS2 TARS3 TASOR2 TATDN3 TBC1D1 TBC1D12 TBC1D13 TBC1D14 TBC1D15 TBC1D19 TBC1D31 TBC1D9 TBC1D9B TBCC TBCE TBCK TBL1XR1 TBL3 TBR1
TCEA1 TCEA2 TCEAL7 TCERG1 TCF12 TCF25 TCF4 TCOF1 TDRKH TEAD1 TECPR1 TECTA TECTB TEF TEK TELO2 TENM1 TENM2 TENM3 TENM4 TENT2 TESC TESPA1 TET3 TEX2
TF TFEB TFIP11 TFRC TGFBR1 TGFBRAP1 TGM2 TGOLN2 THADA THEM6 THOC5 THOC7 THRA THRAP3 THRB THSD7A TIA1 TIAL1 TIAM1 TIAM2 TICAM2 TIMM10B TIMM29 TIMM50 TINAGL1
TIPE3 TIPRL TJP1 TK2 TLE4 TLN1 TLN2 TLNRD1 TLR4 TLR5 TM4SF1 TM6SF1 TM9SF3 TMC7 TMCC1 TMCC3 TMCO1 TMED2 TMED7 TMED7-TICAM2 TMEFF1 TMEFF2 TMEM100 TMEM101 TMEM108
TMEM11 TMEM115 TMEM127 TMEM129 TMEM131 TMEM132A TMEM132D TMEM135 TMEM151B TMEM167A TMEM168 TMEM170B TMEM178B TMEM205 TMEM208 TMEM231 TMEM237 TMEM248 TMEM25 TMEM263 TMEM278 TMEM33 TMEM35B TMEM41B TMEM47
TMEM59 TMEM63B TMEM87B TMEM9 TMF1 TMOD1 TMOD2 TMOD3 TMPO TMSB10 TMT1A TMTC1 TMTC2 TMUB1 TMUB2 TMX2-CTNND1 TMX3 TMX4 TNFAIP1 TNFRSF21 TNFRSF6B TNFSF12-TNFSF13 TNIK TNKS TNPO1
TNPO2 TNPO3 TNR TNRC18 TNXB TOB1 TOGARAM1 TOLLIP TOM1 TOMM20 TOMM70 TOP1 TOPORS TOR1AIP2 TOX TOX4 TP53BP1 TP53BP2 TP53INP1 TP53INP2 TPGS2 TPI1 TPP1 TPP2 TPPP
TPR TPRG1L TPX2 TRAF3 TRAF6 TRAF7 TRAFD1 TRAK1 TRAK2 TRAM1 TRAP1 TRAPPC10 TRAPPC12 TRAPPC13 TRAPPC2 TRAPPC8 TRAPPC9 TRHDE TRIM2 TRIM23 TRIM28 TRIM33 TRIM36 TRIM44 TRIM45
TRIM54 TRIM56 TRIM67 TRIM7 TRIM8 TRIM9 TRIO TRIP11 TRIP12 TRIP13 TRIP6 TRIQK TRIR TRMT10C TRMT112 TRMT2A TRMT6 TRMT61B TROAP TRPC1 TRPC4AP TRPC5 TRPM2 TRUB2 TSC1
TSC2 TSC22D2 TSC22D3 TSLIG2 TSLIG3A TSLIG3B TSPAN15 TSPAN5 TSPAN7 TSPYL2 TSPYL4 TSPYL5 TSR3 TSTD2 TTBK2 TTC12 TTC13 TTC17 TTC21B TTC28 TTC3 TTC39B TTC7B TTL TTLL7
TTPAL TTYH2 TUBA1B TUBA4B TUBA8 TUBB2A TUBB4A TUBB4B TUBE1 TUBG2 TUBGCP2 TUBGCP3 TULP4 TWF2 TXLNB TXN TXNDC11 TYRO3 U2AF2 U2SURP UBA1 UBA2 UBA52 UBA6 UBAC2
UBAP1 UBAP2 UBE2A UBE2D2 UBE2G1 UBE2H UBE2I UBE2K UBE2L3 UBE2O UBE2QL1 UBE2T UBE2V1 UBE2V2 UBE2Z UBE3C UBE4A UBE4B UBL4A UBL7 UBN1 UBN2 UBQLN2 UBQLN4 UBR1
UBR2 UBR3 UBR4 UBR5 UBR7 UBTF UBXN10 UBXN2B UBXN6 UBXN7 UCHL5 UCKL1 UFL1 UGDH UGGT1 UGGT2 UGP2 UGT8 UHRF2 ULK1 ULK2 ULK4 UNC13A UNC45A UNC5A
UNC5C UNC80 UPF1 UQCRC1 UQCRC2 USF1 USF2 USF3 USO1 USP10 USP11 USP13 USP14 USP19 USP2 USP21 USP22 USP24 USP25 USP31 USP32 USP33 USP34 USP35 USP37
USP4 USP42 USP47 USP48 USP5 USP6NL USP7 USP8 USP9Y UTP18 UTP20 UTP25 UTRN UXS1 VAMP1 VAMP2 VAMP7 VANGL1 VAPA VASH1 VASN VAT1 VAT1L VCP VCPIP1
VDAC3 VEGFA VEZF1 VEZT VHL VIM VIRMA VMP1 VPS11 VPS13A VPS13B VPS13C VPS13D VPS18 VPS25 VPS26A VPS26B VPS35 VPS37A VPS37B VPS39 VPS41 VPS4A VPS53 VPS72
VPS8 VSIG10 VSTM2B VSTM2L VTI1A VWA5A VWC2 VWF VXN WAPL WARS2 WASF1 WASF2 WASF3 WASHC2C WASHC4 WBP2 WBP4 WDFY1 WDPCP WDR1 WDR11 WDR18 WDR24 WDR3
WDR35 WDR36 WDR44 WDR45 WDR46 WDR59 WDR6 WDR7 WDR74 WDR75 WDR91 WDTC1 WHAMM WIPF2 WIPF3 WIPI2 WNK1 WNK2 WSCD2 WWC1 WWC3 WWP2 XK XKR4 XPC
XPO1 XPO7 XPR1 XRCC1 XRCC5 XRN1 XRN2 YAF2 YAP1 YBX3 YIPF3 YIPF4 YJEFN3 YLPM1 YOD1 YPEL3 YTHDC1 YWHAB YWHAQ YY1AP1 ZBED1 ZBED8L ZBTB1 ZBTB10 ZBTB16
ZBTB18 ZBTB20 ZBTB24 ZBTB33 ZBTB37 ZBTB41 ZBTB43 ZBTB44 ZBTB6 ZBTB7B ZC2HC1A ZC3H12B ZC3H12C ZC3H13 ZC3H14 ZC3H18 ZC3H7A ZC3H8 ZCCHC10 ZCCHC14 ZCCHC2 ZCCHC24 ZDBF2 ZDHHC17 ZDHHC20
ZDHHC9 ZEB2 ZER1 ZFHX2 ZFHX3 ZFHX4 ZFP1 ZFP36L1 ZFP37 ZFPM1 ZFTA ZFX ZFYVE1 ZFYVE19 ZFYVE26 ZFYVE9 ZHX1 ZHX2 ZIC5 ZMAT2 ZMAT4 ZMIZ1 ZMIZ2 ZMYM2 ZMYM3
ZMYM4 ZNF100 ZNF106 ZNF12 ZNF121 ZNF133 ZNF136 ZNF142 ZNF143 ZNF148 ZNF154 ZNF207 ZNF213 ZNF277 ZNF292 ZNF319 ZNF320 ZNF326 ZNF341 ZNF362 ZNF382 ZNF384 ZNF385B ZNF398 ZNF407
ZNF408 ZNF41 ZNF410 ZNF423 ZNF426 ZNF428 ZNF462 ZNF488 ZNF496 ZNF503 ZNF507 ZNF510 ZNF512 ZNF512B ZNF516 ZNF518B ZNF524 ZNF532 ZNF536 ZNF543 ZNF554 ZNF562 ZNF566 ZNF57 ZNF570
ZNF581 ZNF595 ZNF598 ZNF605 ZNF607 ZNF608 ZNF609 ZNF616 ZNF618 ZNF622 ZNF626 ZNF629 ZNF638 ZNF644 ZNF652 ZNF654 ZNF667 ZNF687 ZNF704 ZNF711 ZNF746 ZNF75A ZNF768 ZNF780A ZNF792
ZNF8 ZNF800 ZNF827 ZNF830 ZNF865 ZNHIT6 ZNRF3 ZRANB1 ZSWIM8 ZUP1 ZYG11B ZYX ZZZ3

Targets supported by HITS-CLIP, PAR-CLIP (167):
ADAR, AFF4, AGO2, ALMS1, ANGPT1, ANXA6, APEX1, ASH1L, ASXL1, BAZ2B, BBX, BTBD3, BTG3, CAMK2B, CCAR1, CCDC124, CCP110, CHD4, CIT, CNOT1, COL4A2, COL6A1, COQ3, CTNNB1, DCP2,
DCTN1, DDX3X, DHX36, DIS3L, DPYSL2, DST, E2F1, EEA1, EIF2A, ELOVL6, FAT1, FAT4, FBXW7, FEM1C, FLNA, G2E3, GAN, GAPDH, GDE1, GFAP, GJA1, GMPS, H2AC17, HCFC1, HIVEP1,
HNRNPA3, HNRNPH3, HNRNPL, ILF2, INO80D, IPO5, JUP, KANSL3, KBTBD2, KCNJ2, KDM2B, KDM5B, KRAS, LATS1, LCOR, LIMK1, LPCAT1, LRRN1, M6PR, MAP1B, MAP2K4, MARCHF7, MAST4, MBD1, MDM2,
MDN1, MED1, MIER3, MRTFA, MT-ATP6, MT-CYB, MT-ND2, MYO10, MYO18A, NCKAP1, NDUFS1, NEURL1, NF1, NFX1, NMT1, NSD1, NUP58, OGFRL1, PAICS, PANK3, PBX2, PCBP1, PCDH1, PHF3, PLAA,
PODXL, POLR3E, PPFIA1, PPM1A, PPP1R15B, PPP2R1A, PRDX1, PRPF40A, PRRC2A, PRRC2C, PTPN14, PTPN23, PTPRJ, QSER1, RBM12, RC3H1, RLIM, ROBO1, RPTOR, RRM1, RTRAF, RUSC1, SACS, SEC62, SEPTIN2,
SKIL, SMG1, SORBS1, SQSTM1, TAB3, TACC2, TAF15, TCF20, TGFB1I1, TKT, TLCD5, TMED10, TMEM106B, TMTC3, TNRC6B, TNRC6C, TNS1, TOMM40, TRIM24, TRRAP, TSC22D1, TSPYL1, TUBB, UBE2B, UCK2,
UHMK1, UNC5D, USP9X, VCAN, VLDLR, VPS35L, VTI1B, WAC, WDFY3, WRNIP1, YBX1, YEATS2, YME1L1, YTHDF3, ZMYND11, ZNF365, ZNF770

Targets supported by HITS-CLIP, qCLASH (1):
- KDM6A (lysine demethylase 6A)

Targets supported by Luciferase Reporter Assay (1):
- MCL1 (MCL1 apoptosis regulator, BCL2 family member)

Targets supported by PAR-CLIP (172):
HADH, STK38, MT-ND5, YWHAG, DNAJB12, MICAL1, LIFR, MACO1, STK10, FYCO1, NRIP1, HSD17B4, TSPAN17, METTL21A, TMEM64, ENO1, ZNF470, CFLAR, TRPS1, ACVR2B, ADAM9, TGFBR2, TUBA1C, CDC16, NLN,
NRAS, OPA3, ASCC3, NRIP3, ZNF527, SLC38A2, COX7B, FAM222A, STC2, RGSL1, CCDC50, VRTN, SGCA, IGF2BP2, RESF1, MT-ND1, SNRPD1, SFPQ, RFC1, NEDD4L, KLHL11, GLRA2, EPHB4, MRPL32, ZNF548,
IGF2BP3, JARID2, HYCC1, ENPP1, RPGRIP1L, COPZ1, ZBED5, SACK1B, BDP1, NUCKS1, ANKRD50, RBPMS, SMIM13, ARSJ, RTN4, ZNF260, RNF169, FAM120A, TMX1, PCGF3, IGF2BP1, PIP4P1, GTF2E2, NUCLEOLIN, ZNF850,
POLR3G, SARAF, SNX6, ZNF200, PFN1, PAM16, TRIB1, STX4, VARS1, TWNK, ZNF805, ATP1B1, SOCS4, KIRREL1, WDCP, PIM2, ADAT2, ARHGAP23, HAS3, MOB3A, OR3A3, PLPP3, DDX1, EEF2, FTSJ3,
NACC1, CHEK1, FAM43B, HMX3, COX7A2L, SH3BP2, CSTF1, ITGB5, PHC1, TRIM4, WDR48, RBMXL1, MYRFL, RAB23, OSTC, CUX1, SRCAP, PPIB, SHMT2, ITIH6, ANO5, WWC2, TARDBP, ADM, NACA,
DPPA4, NAB2, PLK1, RPS12, PDE6B, ZFAND5, TEAD2, FAM32A, FZD5, ALG13, RASA2, TMBIM6, SLC25A24, TET1, TRIP4, USH2A, RAP2C, MYO1B, MACC1, RBBP7, TMEM245, HIST1H3B, SNRNP40, PRKRIP1, FBXO31,
CARM1, PCYT1A, SH3BP5L, ZNF724, HSPA5, KLF13, ZFPM2, TRIM71, PLK2, YIF1B, SHC4, DIDO1, CNOT7, MANBA, DNMT3B, VASH2, KRT76, FLNC, NF2, H1-3, ZNF776, NAA50

microRNA: hsa-miR-876-3p
